negative regulation of intralumenal vesicle formation
Canis lupus familiaris, Gene Ontology annotations

Any process that stops, prevents or reduces the frequency, rate or extent of intralumenal vesicle formation.

Identifier: GO:1905366
Synonyms: down regulation of endosome membrane budding; down regulation of intralumenal vesicle formation; down-regulation of endosome membrane budding; down-regulation of intralumenal vesicle formation; downregulation of endosome membrane budding; downregulation of intralumenal vesicle formation
Parent terms: is a negative regulation of transport; is a negative regulation of endosome organization; is a regulation of intralumenal vesicle formation
Regulates: negatively regulates intralumenal vesicle formation
Aspect: biological process
Evidence codes: IEA electronic annotation

Genes annotated directly (1):
- PRKN (parkin RBR E3 ubiquitin protein ligase): involved in, IEA
